Organism: Canis lupus familiaris
Source: Gene Ontology annotations
Aspect: biological process
Evidence codes: IBA biological aspect of ancestor; IEA electronic annotation

Genes annotated directly (1):
- DROSHA (drosha ribonuclease III): involved in, IEA; IBA

Genes annotated directly: involved in, IEA (5):
BCDIN3D, DICER1, LIN28B, TARBP2, TUT4

Genes annotated directly: involved in, IBA; IEA (4):
- AGO1 (argonaute RISC component 1)
- A0A8I3PS29
- LOC119876038 (protein lin-28 homolog A)
- AGO2 (argonaute RISC catalytic component 2)

GO term: pre-miRNA processing
A process involved in the conversion of a pre-microRNA transcript into a mature microRNA molecule.
Identifier: GO:0031054
Synonyms: pre-microRNA processing
Parent terms: is a miRNA processing
